TG(22:5(4Z,7Z,10Z,13Z,16Z)/22:5(4Z,7Z,10Z,13Z,16Z)/18:4(6Z,9Z,12Z,15Z))
Homo sapiens, Harmonizome dataset HMDB Metabolites of Enzymes

Link: http://www.hmdb.ca/metabolites/HMDB55087
Set type: metabolite
Association: protein-metabolite associations by manual literature curation
Measurement: association by literature curation

Genes (34):
DGAT2, MOGAT1, CEL, LPL, CETP, PNPLA4, CPT2, PNLIP, APOA5, APOA1, LIPF, PNPLA3, PNLIPRP1, MGLL, APOC3, APOE, PNLIPRP2, CES1, APOA4, CPT1B, P4HB, LIPC, DGAT1, APOB, PLB1,
MOGAT2, LIPG, LIPA, SLC27A1, MOGAT3, CPT1A, LIPE, MTTP, CD36
